Organism: Homo sapiens
Source: Enrichr library BioPlex 2017
Set type: proteins that physically interact with the named protein or belong to its complex
Resource: http://bioplex.hms.harvard.edu/

Genes (22):
ADAM2, ADAM21, ADAM32, ADGRG5, B4GALT3, C5AR2, CD1B, DLK2, FAM20B, GALNT6, GRPR, GXYLT1, GYPB, IZUMO1, LYPD3, LYPD4, PACC1, RNF170, SPINT2, SPRING1, ST3GAL1, ST3GAL2

Set: ASPHD2
